Organism: Homo sapiens
Source: Harmonizome dataset HPO Gene-Disease Associations
Set type: phenotype
Association: gene-phenotype associations by mapping disease genes to disease phenotypes
Measurement: association by data aggregation

Genes (10):
- ANO5 (anoctamin 5)
- DNAJB6 (DnaJ heat shock protein family (Hsp40) member B6)
- FKRP (fukutin related protein)
- HNRNPDL (heterogeneous nuclear ribonucleoprotein D like)
- LMNA (lamin A/C)
- MYOT (myotilin)
- SMCHD1 (structural maintenance of chromosomes flexible hinge domain containing 1)
- TNPO3 (transportin 3)
- TRIM32 (tripartite motif containing 32)
- VCP (valosin containing protein)

Gene list: pelvic girdle muscle weakness
Weakness of the muscles of the pelvic girdle (also known as the hip girdle), that is, lack of strength of the muscles around the pelvis. (Human Phenotype Ontology, HP_0003749)
Link: http://compbio.charite.de/hpoweb/showterm?id=HP:0003749
